Organism: Homo sapiens
Source: miEAA, NPInter mature

microRNAs (54):
- hsa-miR-502-3p
- hsa-miR-373-3p
- hsa-miR-769-3p
- hsa-miR-30d-3p
- hsa-miR-129-2-3p
- hsa-miR-4307
- hsa-miR-2054
- hsa-miR-338-3p
- hsa-miR-643
- hsa-miR-708-3p
- hsa-miR-1914-3p
- hsa-miR-221-3p
- hsa-miR-548k
- hsa-miR-875-3p
- hsa-miR-129-1-3p
- hsa-miR-3121-3p
- hsa-miR-578
- hsa-miR-374a-3p
- hsa-miR-501-3p
- hsa-miR-6884-5p
- hsa-miR-3163
- hsa-miR-369-3p
- hsa-miR-424-5p
- hsa-miR-30a-3p
- hsa-miR-26a-1-3p
- hsa-miR-144-3p
- hsa-miR-335-3p
- hsa-miR-548l
- hsa-miR-205-3p
- hsa-miR-374b-3p
- hsa-miR-182-3p
- hsa-miR-3144-3p
- hsa-miR-1279
- hsa-miR-4297
- hsa-miR-16-1-3p
- hsa-miR-621
- hsa-miR-498-5p
- hsa-miR-142-3p
- hsa-miR-616-3p
- hsa-miR-3135a
- hsa-miR-500b-5p
- hsa-miR-3200-3p
- hsa-miR-607
- hsa-miR-4312
- hsa-miR-26a-2-3p
- hsa-miR-340-3p
- hsa-miR-377-3p
- hsa-miR-328-3p
- hsa-miR-1305
- hsa-miR-217-5p
- hsa-miR-362-3p
- hsa-miR-493-3p
- hsa-miR-30e-3p
- hsa-miR-548q

microRNA set: ARHGEF3
